Organism: Mus musculus
Source: DIANA-TarBase v9

Targets supported by HITS-CLIP (2):
Ptpn7, Zfyve26

microRNA: mmu-miR-1934-5p
